Organism: Homo sapiens
Source: Probes & Drugs

Targets (8):
- GAA (alpha glucosidase): biochemical pActivity 4.4
- DYRK1A (dual specificity tyrosine phosphorylation regulated kinase 1A): biochemical pActivity 5.53
- PSMD14 (proteasome 26S subunit, non-ATPase 14): biochemical pActivity 4.75
- F2 (coagulation factor II, thrombin): biochemical pActivity 4.86
- POLB (DNA polymerase beta): biochemical pActivity 4.55
- KDM4E (lysine demethylase 4E): biochemical pActivity 4.6
- MAPT (microtubule associated protein tau): biochemical pActivity 5.35
- TGR: biochemical pActivity 4.95

Compound: Tetrahydroharmine
